Mre11 complex
Caenorhabditis elegans, Gene Ontology annotations

Trimeric protein complex that possesses endonuclease activity; involved in meiotic recombination, DNA repair and checkpoint signaling. In Saccharomyces cerevisiae, the complex comprises Mre11p, Rad50p, and Xrs2p; complexes identified in other species generally contain proteins orthologous to the Saccharomyces cerevisiae proteins.

Identifier: GO:0030870
Synonyms: MRN complex; MRX complex; Rad50 complex; RAD50-MRE11-NBN complex; Rad50-Rad32-Nbs1 complex; RMX complex
Parent terms: is a nuclear protein-containing complex
Aspect: cellular component
Evidence codes: IBA biological aspect of ancestor; IEA electronic annotation

Genes annotated directly (2):
- mre-11 (Double-strand break repair protein mre-11): part of, IEA; IBA
- rad-50 (DNA repair protein rad-50;Zinc-hook domain-containing protein): part of, IEA; IBA
